Organism: Homo sapiens
Source: Harmonizome dataset Guide to Pharmacology Chemical Ligands of Receptors
Set type: ligand (chemical)
Association: receptor-ligand (chemical) associations by expert curation
Measurement: association by literature curation

Genes (10):
- CHRM1 (cholinergic receptor muscarinic 1)
- CHRM2 (cholinergic receptor muscarinic 2)
- CHRM3 (cholinergic receptor muscarinic 3)
- CHRM4 (cholinergic receptor muscarinic 4)
- CHRM5 (cholinergic receptor muscarinic 5)
- CHRNA10 (cholinergic receptor nicotinic alpha 10 subunit)
- CHRNA9 (cholinergic receptor nicotinic alpha 9 subunit)
- GLRA1 (glycine receptor alpha 1)
- GLRA2 (glycine receptor alpha 2)
- GLRA3 (glycine receptor alpha 3)

Set: strychnine
Link: http://www.guidetopharmacology.org/GRAC/LigandDisplayForward?ligandId=347
